Gene set: padi2
Species: Homo sapiens
Database: Harmonizome dataset GeneRIF Biological Term Annotations
Description: peptidyl arginine deiminase, type II. This gene encodes a member of the peptidyl arginine deiminase family of enzymes, which catalyze the post-translational deimination of proteins by converting arginine residues into citrullines in the presence of calcium ions. The family members have distinct substrate specificities and tissue-specific expression patterns. The type II enzyme is the most widely expressed family member. Known substrates for this enzyme include myelin basic protein in the central nervous system and vimentin in skeletal muscle and macrophages. This enzyme is thought to play a role in the onset and progression of neurodegenerative human disorders, including Alzheimer disease and multiple sclerosis, and it has also been implicated in glaucoma pathogenesis. This gene exists in a cluster with four other paralogous genes. [provided by RefSeq, Jul 2008] (NCBI Entrez Gene Database, 11240)
Set type: biological term
Association: gene-biological term associations from literature-supported statements describing functions of genes
Measurement: association by literature curation

Genes (3):
PADI2, PADI4, VIM
